Organism: Saccharomyces cerevisiae S288C
Source: Gene Ontology annotations
Aspect: molecular function
Evidence codes: IMP mutant phenotype; ISA sequence alignment

Genes annotated directly (3):
- AQR1 (Aqr1p): enables, IMP PMID:11922628
- JEN1 (monocarboxylate/H+ symporter): enables, IMP PMID:35437607
- RCH1 (Rch1p): enables, ISA PMID:10543755

Further genes annotated to more specific terms (16):
ADY2, DAL5, FAT1, FEN2, MPC1, MPC2, MPC3, PXA1, PXA2, RSB1, SEO1, SLY41, TNA1, VHT1, YBT1, YJL193W

GO term: monocarboxylic acid transmembrane transporter activity
Enables the transfer of monocarboxylic acids from one side of a membrane to the other. A monocarboxylic acid is an organic acid with one COOH group.
Identifier: GO:0008028
Parent terms: is a carboxylic acid transmembrane transporter activity
Child terms with annotated genes: acetate transmembrane transporter activity (1); allantoate transmembrane transporter activity (2); biotin transmembrane transporter activity (1); pantothenate transmembrane transporter activity (1); fatty acid transmembrane transporter activity (4); ATPase-coupled monocarboxylic acid transmembrane transporter activity (1); pyruvate transmembrane transporter activity (3); phosphoenolpyruvate transmembrane transporter activity (2); nicotinate transmembrane transporter activity (1)
